Organism: Homo sapiens
Source: Harmonizome dataset HMDB Metabolites of Enzymes
Set type: metabolite
Association: protein-metabolite associations by manual literature curation
Measurement: association by literature curation

Genes (34):
PNLIPRP2, MTTP, MOGAT3, LIPF, SLC27A1, CPT1A, APOB, P4HB, CEL, CD36, PNLIPRP1, PNLIP, APOA5, APOA1, LIPA, DGAT2, APOA4, MOGAT2, PLB1, LPL, CES1, MOGAT1, APOE, CETP, LIPG,
DGAT1, LIPC, MGLL, APOC3, CPT1B, PNPLA4, PNPLA3, CPT2, LIPE

Gene set: TG(22:2(13Z,16Z)/20:2n6/o-18:0)
Link: http://www.hmdb.ca/metabolites/HMDB54520
